Organism: Danio rerio
Source: Gene Ontology annotations
Aspect: biological process
Evidence codes: IBA biological aspect of ancestor; IGI genetic interaction; IMP mutant phenotype; ISS sequence or structural similarity

Genes annotated directly (4):
- drc4 (dynein regulatory complex subunit 4): acts upstream of or within, IMP PMID:21659505 | involved in, ISS; IBA
- gli1 (GLI family zinc finger 1): acts upstream of or within, IGI with ZFIN:ZDB-GENO-110203-15, ZFIN:ZDB-MRPHLNO-050209-5 PMID:19700616
- ift88 (intraflagellar transport 88 homolog): acts upstream of or within, IMP PMID:19700616
- smo (smoothened, frizzled class receptor): acts upstream of or within, IMP PMID:21659505 | involved in, ISS

Genes annotated directly: involved in, ISS (6):
- tmem216 (transmembrane protein 216)
- smurf2 (SMAD specific E3 ubiquitin protein ligase 2)
- shha (sonic hedgehog signaling molecule a)
- shhb (sonic hedgehog signaling molecule b)
- cibar1 (CBY1 interacting BAR domain containing 1)
- setd7 (SET domain containing 7, histone lysine methyltransferase)

GO term: positive regulation of smoothened signaling pathway
Any process that activates or increases the frequency, rate or extent of smoothened signaling.
Identifier: GO:0045880
Synonyms: positive regulation of hedgehog signaling pathway; positive regulation of hh signaling pathway; positive regulation of smoothened signalling pathway; up regulation of smoothened signaling pathway; up-regulation of smoothened signaling pathway; upregulation of smoothened signaling pathway
Parent terms: is a regulation of smoothened signaling pathway; is a positive regulation of signal transduction
Regulates: positively regulates smoothened signaling pathway
